Organism: Macaca mulatta
Source: Gene Ontology annotations
Aspect: biological process
Evidence codes: IEA electronic annotation

Genes annotated directly: involved in, IEA (6):
- EDN3 (endothelin 3)
- F2RL1 (F2R like trypsin receptor 1)
- F7 (coagulation factor VII)
- PTN (pleiotrophin)
- MDK (midkine)
- EDN2 (endothelin 2)

Further genes annotated to more specific terms (63):
- A0A5F7ZLK6
- ADAM10 (ADAM metallopeptidase domain 10)
- ADAM17 (ADAM metallopeptidase domain 17)
- AIF1 (allograft inflammatory factor 1)
- AKIRIN1 (akirin 1)
- ANO6 (anoctamin 6)
- C1QBP (complement C1q binding protein)
- C3AR1 (complement C3a receptor 1)
- C5AR1 (complement C5a receptor 1)
- CALR (calreticulin)
- CAMK1D (calcium/calmodulin dependent protein kinase ID)
- CCL1 (C-C motif chemokine ligand 1)
- CCL19 (C-C motif chemokine ligand 19)
- CCL21 (C-C motif chemokine ligand 21)
- CCL3 (chemokine (C-C motif) ligand 3)
- CCL5 (C-C motif chemokine ligand 5)
- CCL7 (C-C motif chemokine ligand 7)
- CCR1 (C-C motif chemokine receptor 1)
- CCR2 (C-C motif chemokine receptor 2)
- CCR6 (C-C motif chemokine receptor 6)
- CCR7 (C-C motif chemokine receptor 7)
- CD74 (CD74 molecule)
- CMKLR1 (chemerin chemokine-like receptor 1)
- CREB3 (cAMP responsive element binding protein 3)
- CSF1 (colony stimulating factor 1)
- CX3CR1 (C-X3-C motif chemokine receptor 1)
- CXCL10 (C-X-C motif chemokine ligand 10)
- CXCL13 (C-X-C motif chemokine ligand 13)
- CXCL17 (C-X-C motif chemokine ligand 17)
- DAPK2 (death associated protein kinase 2)
- DNM1L (dynamin 1 like)
- FPR2 (formyl peptide receptor 2)
- GAS6 (growth arrest specific 6)
- IL12A (interleukin 12A)
- IL23A (interleukin 23 subunit alpha)
- LGMN (legumain)
- MAPK1 (mitogen-activated protein kinase 1)
- MAPK3 (mitogen-activated protein kinase 3)
- MCU (mitochondrial calcium uniporter)
- MOSPD2 (motile sperm domain containing 2)
- MSTN (myostatin)
- NCKAP1L (NCK associated protein 1 like)
- OXSR1 (oxidative stress responsive kinase 1)
- PERP (p53 apoptosis effector related to PMP22)
- PGF (placental growth factor)
- PLA2G7 (phospholipase A2 group VII)
- PTK2B (protein tyrosine kinase 2 beta)
- RAC1 (Rac family small GTPase 1)
- RAC2 (Rac family small GTPase 2)
- RARRES2 (retinoic acid receptor responder 2)
- SERPINE1 (serpin family E member 1)
- SPI1 (Spi-1 proto-oncogene)
- STK39 (serine/threonine kinase 39)
- SWAP70 (switching B cell complex subunit SWAP70)
- THBS4 (thrombospondin 4)
- TNFSF18 (TNF superfamily member 18)
- TRPV4 (transient receptor potential cation channel subfamily V member 4)
- VEGFA (vascular endothelial growth factor A)
- VEGFB (vascular endothelial growth factor B)
- VEGFC (vascular endothelial growth factor C)
- VEGFD (vascular endothelial growth factor D)
- WNK1 (WNK lysine deficient protein kinase 1)
- WNT5A (Wnt family member 5A)

GO term: positive regulation of leukocyte chemotaxis
Any process that activates or increases the frequency, rate, or extent of leukocyte chemotaxis.
Identifier: GO:0002690
Synonyms: positive regulation of immune cell chemotaxis; positive regulation of leucocyte chemotaxis; up regulation of leukocyte chemotaxis; up-regulation of leukocyte chemotaxis; upregulation of leukocyte chemotaxis
Parent terms: is a positive regulation of leukocyte migration; is a regulation of leukocyte chemotaxis; is a positive regulation of chemotaxis
Regulates: positively regulates leukocyte chemotaxis
Child terms with annotated genes: positive regulation of macrophage chemotaxis (14); positive regulation of mast cell chemotaxis (6); positive regulation of granulocyte chemotaxis (20); positive regulation of monocyte chemotaxis (16); positive regulation of lymphocyte chemotaxis (12); positive regulation of dendritic cell chemotaxis (8)
